succinyl-CoA metabolic process
Arabidopsis thaliana, Gene Ontology annotations

The chemical reactions and pathways involving succinyl-CoA, a compound composed of the monovalent acyl group 3-carboxypropanoyl, derived from succinic acid by loss of one OH group, linked to coenzyme A.

Identifier: GO:0006104
Synonyms: succinyl-CoA metabolism
Parent terms: is a acyl-CoA metabolic process
Aspect: biological process
Evidence codes: IBA biological aspect of ancestor; IDA direct assay

Genes annotated directly (2):
- NUDX15 (nudix hydrolase homolog 15): acts upstream of or within, IDA PMID:22232253
- AT2G20420 (ATP citrate lyase (ACL) family protein): involved in, IBA
